# ZXDC (ZXD family zinc finger C)

Organism: Homo sapiens
Source: ChEA3 tissue library, prostate
Content: genes co-expressed with the factor in samples of this tissue

Co-expressed genes (300):
TNK2, MTCL2, BRD1, PRRC2B, KDM4B, MAU2, CABIN1, UVSSA, EVC, MZF1, SNED1, SEC16A, PROB1, CICP14, TUBGCP6, ZZEF1, IQSEC1, SLC26A1, NISCH, GAK, FOXK1, WNK2, ZNF862, BBS5, MAML1,
KMT2D, DNAH1, EHMT1, KLHL29, SLC27A1, MLLT6, PKD1, RP11-974F13.5, MECP2, RAI1, TRRAP, PNPLA7, RREB1, SNRNP70, CBFA2T2, TNRC18, CYP2D6, MTMR3, D2HGDH, GGA1, SRRM2, SRCAP, RP11-958N24.1, CPLX1, SIPA1L3,
GPT, GTPBP1, DTX2P1, EXD3, TET3, CRTC1, PTPRS, KATNIP, RP11-848G14.5, PKD1P6, PPP6R2, ZC3H7B, IKBKB, HECTD4, CAMSAP3, IDUA, BICRA, SLC22A23, SEMA4D, TRAPPC12, RAB11FIP1P1, SLC16A8, TOM1L2, EP300, NPDC1,
MGRN1, PICK1, FLCN, PLA2G6, TFEB, TNS1, SH3GLB2, MCF2L, CHD6, PCGF3, KMT2B, HDAC4, TNRC6B, PLXNB2, OGT, RGL4, EP400, RP11-1212A22.1, PKD1P1, RP11-5A19.5, ANKMY1, CCDC57, PRR12, SETD1B, KIAA1671,
TSNARE1, HEMK1, FYCO1, LRCH4, H6PD, TBC1D10C, SLC25A42, NUMA1, FAM193A, HTT, SLC38A9, SPDYE16, CLK3, VMAC, RABEP2, DIDO1, PGPEP1, DDX17, RP11-188C12.2, LRIG1, TBC1D16, MYO15B, CSNK1D, HPN, ANO7,
RP11-192H23.4, RP4-800G7.2, DIP2A, SHROOM2, USP20, SDK2, ARVCF, ASPG, ZNF783, DCLK2, GOLGA8A, TMEM175, CUL9, GTF3C1, PDZRN3, HPS4, TSC2, PHF2, ADD1, TTLL3, ERGIC1, ARFGEF3, RP11-274B21.4, SUGP2, GOLGA3,
PHF21B, PTPN18, VIPR1, RP11-216M21.1, WDR27, TSPOAP1, IGF1R, LENG8, NCOR2, NECAB3, GPSM1, TBC1D9B, PI4KA, NATD1, SDHAP2, UBAP1L, SIK2, ERN1, L3MBTL1, DOP1B, SSPOP, MAPK8IP3, TMEM184A, SPDYE2, PIGG,
LIMD1, AC005077.14, INSR, RP11-274B21.3, ARID1B, LFNG, PCDHGB4, SIN3B, AP000347.2, GIGYF1, FOXP4, FBXL8, PHYKPL, SARM1, SLC12A7, PCDHGA11, MAB21L2, MAGI1, KMT2C, AL589743.1, HSF4, PHF12, RALGAPA2, CRIPAK, DNHD1,
VPS53, KANSL3, RPL32P3, GRIN1, SUN2, ARHGAP8, MAML3, SHC2, ZC3H4, ACSS1, ARHGAP6, INO80E, ZNF135, KLHL22, COBL, AKNA, RERE, ZNF275, RABL2A, SH3BP2, GOLGA2P7, SGSM2, SZT2, P4HTM, OGG1,
LIG3, CCDC149, CASZ1, ZACN, POLR3E, TRIM66, CUX2, PPIL2, ARID1A, PSD4, ANKS3, ADARB1, HEXD, BDH1, AFF1, RP11-98J23.1, ZKSCAN1, PCDHGA12, TRPM4, BRPF3, SLC22A20P, TSHZ1, POLN, TNRC6C, SERINC5,
TRANK1, HERC2, OBSCN, TRAPPC9, RNF213, CCDC159, NUTM2G, TECPR1, ACAP1, FAM193B, SPATA13, CREBBP, RNF144A, SYT7, ULK1, SETBP1, TLE3, AKT2, ZBTB16, CPNE4, TBX3, CYBC1, JUND, GARRE1, ITPR1,
CHRD, MAVS, PLXNB3, AUTS2, RP11-823P9.3, ADCY6, SGSH, SPTBN2, ASPSCR1, PRR34, YPEL1, PTPRN2, BOC, PLEKHM1P1, ZNF609, SMPD3, ARHGEF34P, SHANK2, GSE1, TMCC1, ZNF592, ZNF444, RP11-124L9.1, AJM1, GREB1
